microRNA set: cysteine-type endopeptidase activator activity involved in apoptotic process (GO:0008656)
Species: Mus musculus
Database: miEAA, GO Annotations indirect mature

microRNAs (52):
mmu-miR-709, mmu-miR-759, mmu-miR-10b-5p, mmu-miR-669i, mmu-miR-136-5p, mmu-miR-298-5p, mmu-let-7b-5p, mmu-miR-290a-5p, mmu-miR-1199-5p, mmu-miR-363-5p, mmu-miR-339-5p, mmu-miR-187-3p, mmu-miR-292a-5p, mmu-miR-706, mmu-miR-125a-3p, mmu-miR-329-3p, mmu-miR-1195, mmu-miR-669j, mmu-let-7a-5p, mmu-miR-758-3p, mmu-miR-425-5p, mmu-miR-3082-5p, mmu-miR-1946a, mmu-miR-26a-5p, mmu-let-7f-5p,
mmu-miR-3089-5p, mmu-miR-23a-3p, mmu-let-7g-5p, mmu-let-7e-5p, mmu-miR-3109-3p, mmu-miR-1251-5p, mmu-miR-876-5p, mmu-miR-546, mmu-let-7i-5p, mmu-miR-665-3p, mmu-miR-5135, mmu-miR-22-3p, mmu-miR-338-5p, mmu-miR-466i-3p, mmu-miR-1961, mmu-miR-362-3p, mmu-miR-98-5p, mmu-let-7c-5p, mmu-let-7d-5p, mmu-miR-448-3p, mmu-miR-139-5p, mmu-miR-3076-5p, mmu-miR-3065-5p, mmu-miR-1946b, mmu-miR-10a-5p,
mmu-miR-149-5p, mmu-miR-511-3p
